# PMC6961210-mmc4.xlsx-Adipose DOWN-Ensembl Gene ID

Organism: Homo sapiens
Source: Enrichr library Rummagene signatures
Set type: gene sets mined from supplementary tables of open-access papers
Resource: https://rummagene.com/

Labelled down (619):
ARHGAP42, PGM2L1, SLC25A3, LIPE, FABP5P3, ZIC1, DEFB1, PHYHD1, PHF23, ITSN1, SHROOM4, GHR, IL36R, RAPGEF4, ALDOC, ZNF112, TRARG1, ZNF524, VARS2, ALOX12, ZNF846, NGFR, ARHGEF15, PRPSAP2, TDRD3,
GALNT16, AARS2, EPHA2, FARP1, SCD, CDKL5, ZNF692, ULBP3, SPRR3, PFKFB4, ALDH3A1, DAXX, CHSY3, INF2, RAB40B, MRAP, TMEM200B, IFI27L1, GPAM, HSPA12B, GSTT2, GSTT2B, TECPR1, CRNN, MAL,
BCL6B, NFKB2, SEMA4F, RSPO3, CASKIN2, DRC12, ZNF735, OLFML2B, CLEC1A, NLGN4X, DOCK1, C1QTNF1, RHCG, ITIH5, UBAP1L, DENND2B, NOTCH4, MAP3K6, ADAM33, MYMX, ZNF750, LGALS7, PTX3, ZNF366, COL8A2,
HLA-DQA2, CNTNAP1, FAM110C, RAB40A, TBC1D10A, GLP2R, PRR16, TACR2, KLK8, USHBP1, ADAMTS5, COL4A1, CDON, PCDH12, GJA4, NPR1, TICAM1, TPT1P8, PDZRN4, PRRG4, PRKAR2B, ZNF506, LDLRAD2, DDIT3, PTPN14,
POLN, ELOVL5, MTARC1, SPRR2A, HEPACAM, MEOX1, CLEC3B, FZD10, BTBD19, EBF3, SPRR2B, ROBO3, PCDHGB6, COL4A2, GFPT2, HILPDA, LAMA4, PFKFB1, AK4P3, KIAA1614, PCDHGA9, FTSJ3, PUS3, RNF121, MARS2,
PLIN1, KRT15, CTIF, ARHGAP10, TYRO3, IRF7, DIPK2B, MCAM, DENND2A, DMWD, GTF2IRD2, B3GNT8, CDKN2B, BPHL, KCP, CSAD, MORC4, SNCG, SMAD6, ANKS3, MOCS1, PLEKHH3, SLC27A1, FBF1, CNFN,
CMA1, ABI2, PLEKHA5, NPHP3, TENM4, ARL6, TENM1, MEST, ITPKC, ITGA7, EID2B, RAB40AL, RABGEF1, LMF1, PPP1R16B, TLCD2, FANCC, PCDH18, FGFR1, CSPG4, AGPAT2, ADAMTS7, ZNF471, ZMAT5, MGARP,
LRMDA, PNPLA7, SPATS2, N4BP3, DCHS1, TLN2, EMP1, CIDEC, CDO1, TRIM7, KIF7, SPRY4, CIDEA, ADAMTS15, MAP3K13, STARD8, NOSTRIN, VSIG10L, TANC2, FRMD4A, KLF8, ACVR2B, CLSTN2, ZDHHC15, SEMA6D,
PCDHB15, PC, TMEM132C, NFKBIE, MDFI, FJX1, PACRGL, PRIMA1, ADCY3, ZDHHC11B, RPS20, RPL7, TRPC6, G0S2, EPHA1, PNMA8B, SPRY1, PLXNA4, HOXD8, GARNL3, PPP1R9A, STOX2, CNTNAP3C, POU3F3, HSPB1,
RPS4X, PLAAT3, LGI4, APBA2, LAMA5, BRF1, ACVR1C, RTN4, DAPL1, ADAMTSL4, IL17RD, LAMC3, MYO1E, STON1, C1QTNF9B, PRRG3, BCAR3, LLGL1, CRB2, UPK3BL1, PGGHG, TRIM16, LGALS12, ANKRD35, PCDHB2,
KLK10, S100A9, FLT4, KCNMB3, DLK2, SPRR2E, SPRR2F, MAGI1, FRAS1, NR2F1, NODAL, ACO1, PLEKHA7, TMEM80, SORCS2, MT2A, UPK3B, GAS1, AK4, PPP1R14A, SLC29A4, TLL1, EGFL6, FAM43B, KRT4,
SLC7A10, METTL1, TNFRSF10D, KANK3, IFI27L2, TRHDE, ADAMTS9, ULBP1, INSIG1, NAV3, ECM1, KLHL13, BICDL1, RNF207, RASD1, LCN2, GPHN, BCL2L2, PCDHB12, OPLAH, MEIS1, TOMM5, CYSRT1, MAST4, ARSK,
EFS, WTIP, MMP19, CDH26, PALM, ERO1A, CARHSP1, CBR3, NWD2, CCN1, SYNJ1, LCN10, TRPV4, GTF2IRD2B, PLXNB1, ARHGEF10, CYP4X1, TNFRSF10B, GPD1, PLIN5, BOK, CYP4B1, ZBTB12, PODXL, BTNL9,
TPGS1, EPHB3, MYH3, FAM53C, YWHAG, MMRN2, TANC1, RAPGEF3, MIPEP, ARHGEF4, PDE1A, S100A10, ADRA2A, THAP2, SNX33, FAT4, SLC25A43, ULBP2, STAC, COL27A1, SESTD1, AKT3, CNTNAP3, KIRREL1, TLE1,
CHST3, ACACB, DEPP1, DGAT2, CNTFR, GREB1L, TRIP10, CNTNAP3B, SLCO2A1, TIE1, NIBAN2, MPDZ, PRR22, SPRR1B, CUEDC1, HHIPL1, CRYBG1, LNX1, PDGFRB, FAM89A, CACHD1, FABP4, VKORC1L1, ANKRD65, SPINK5,
RBMS3, IGF1, MVK, NBEAL1, NGF, CD300LG, RASIP1, PCDHB6, TRIM50, CSTB, AMOTL2, CCL2, HIGD1B, SCRG1, PDE7B, SALL2, GRHL1, ABCC10, PRICKLE2, ABCA1, MAP6D1, TMEM100, NRP1, GLUL, TIMP4,
ZNF827, ENO2, ANK2, FAM120C, FOLR3, TBC1D16, GLI2, TRMT9B, PGAP1, FAM47E, LCN6, BYSL, TGM1, FZD4, EML3, CSTA, MTCL2, ADIPOQ, PTGER3, ZNF722, ADAMTS12, SPX, IL1RN, ZNF622, RBFOX2,
SLC25A25, ARL4D, TSPAN15, SOCS3, VPS9D1, DCLK1, TTYH2, CEBPD, ASPA, PRRT4, CRISPLD2, RNF215, ANGPTL4, FAM47E-STBD1, TSSK3, ZNF334, PLIN4, SHISA6, NAV2, TBC1D12, STON1-GTF2A1L, SEMA6B, DCUN1D3, COL5A3, FABP5,
FMO2, PDZD2, FAM110D, ACAP3, FTO, MEDAG, EGFLAM, NOL3, RBMS2, BEND5, PTCHD3, GPR4, TFPI, MIF, STX1B, FGD1, HIVEP3, AADAT, TSHZ2, DIXDC1, CASTOR1, PCDHGA10, TTC28, KANK4, SOX17,
CH25H, EVA1C, TULP4, GLI3, FGD5, LONP1, COL4A5, RGMA, TBC1D24, AOC3, ZMAT2, LGALS7B, MUC20, WNT2B, SGSM2, SNED1, TRIM16L, CHST12, RNF39, TNFRSF10C, PFKFB3, LPAR6, FBXL18, ADAMTS4, CHODL,
BTBD3, TNMD, RAB3A, LRP12, TSLIG3C, OLFML3, SCN3A, KRT13, EPHA4, NPY5R, CAMK1, NRBF2, CCL26, TMEM88, PNPLA2, C1QTNF9, ENDOU, ROR1, CLDN5, SPRR2D, PLEKHM1, ABCA9, NLGN2, CDC42BPA, DIP2C,
GABRE, OPHN1, PHKG1, SPNS2, SASH1, OPN3, MT1X, FASN, NXF1, PRSS27, RASL11B, S100B, PTPRD, ARMCX4, BNC2, DLC1, CDK3, TNFRSF10A, CHRDL1, ALDH1L1, ZFHX3, TRIOBP, PARD3B, ADAMTS1, ELFN1,
WFDC1, THSD1, FADS2, NLGN4Y, NNAT, MOGAT1, GFOD2, PTPRS, TUBB3, PMAIP1, NHS, SPRR2G, TPPP, FBXL8, SCNN1A, KCNT2, FOLR2, GUCY1A2, TMEM255B, HECTD2, ECHDC2, ATF4, CELSR1, RNMT, SPTBN5,
NLGN1, GRAMD1C, S100A2, IL6, LVRN, ZDHHC11, ZNF423, ADAM11, KCTD1, PLEKHG6, SPTY2D1, ADAMTS3, HAS1, COPG2, ZNF679, HSPA12A, SPRR1A, TOGARAM1, SLC19A3, CDKN2A, CCDC178, NAALAD2, SRPX, ZNF239, S100A8,
CROCC, PHLDB1, LDB2, TGFBR3, KLF5, PLK2, HLA-DQA1, INTU, PTPRG, SEMA3G, ADCY4, NRP2, TPT1, ZNF486, VSIG8, ATP23, FAM193B, PCDHB11, IFI27

Study: PMC6961210
